# LINC01680

Organism: Homo sapiens
Source: Enrichr library lncHUB lncRNA Co-Expression
Set type: genes whose expression correlates most with the named gene across public RNA-seq samples
Resource: https://amp.pharm.mssm.edu/lnchub/

Genes (100):
- ADAM30 (ADAM metallopeptidase domain 30)
- ATP5F1D (ATP synthase F1 subunit delta)
- BCL7C (BAF chromatin remodeling complex subunit BCL7C)
- BOLA2-SMG1P6 (BOLA2-SMG1P6 readthrough)
- BOLA2B (bolA family member 2B)
- BRICD5 (BRICHOS domain containing 5)
- C16orf95 (chromosome 16 open reading frame 95)
- C19orf73 (chromosome 19 open reading frame 73)
- CATSPER4 (cation channel sperm associated 4)
- CBLL2 (Cbl proto-oncogene like 2)
- CDPF1 (cysteine rich DPF motif domain containing 1)
- CEACAM16 (CEA cell adhesion molecule 16, tectorial membrane component)
- CIMIP2A (ciliary microtubule inner protein 2A)
- DEFB116 (defensin beta 116)
- DIS3L2 (DIS3 like 3'-5' exoribonuclease 2)
- DNAJC17 (DnaJ heat shock protein family (Hsp40) member C17)
- DOHH (deoxyhypusine hydroxylase)
- DPM3 (dolichyl-phosphate mannosyltransferase subunit 3, regulatory)
- ELOB (elongin B)
- EMC9 (ER membrane protein complex subunit 9)
- ETV2 (ETS variant transcription factor 2)
- FAM174C (family with sequence similarity 174 member C)
- FAM186A (family with sequence similarity 186 member A)
- FAM236C (family with sequence similarity 236 member C)
- HEXIM2 (HEXIM P-TEFb complex subunit 2)
- KCTD14 (potassium channel tetramerization domain containing 14)
- KRTAP6-3 (keratin associated protein 6-3)
- LENG1 (leukocyte receptor cluster member 1)
- LENG9 (leukocyte receptor cluster member 9)
- LSMEM2 (leucine rich single-pass membrane protein 2)
- MAP2K2 (mitogen-activated protein kinase kinase 2)
- METTL26 (methyltransferase like 26)
- MGAT4D (MGAT4 family member D)
- MRPL23 (mitochondrial ribosomal protein L23)
- MRPL55 (mitochondrial ribosomal protein L55)
- MSX1 (msh homeobox 1)
- NDUFA11 (NADH:ubiquinone oxidoreductase subunit A11)
- NDUFA3 (NADH:ubiquinone oxidoreductase subunit A3)
- NOXA1 (NADPH oxidase activator 1)
- NUDT17 (nudix hydrolase 17)
- OR10G3 (olfactory receptor family 10 subfamily G member 3)
- OR10J5 (olfactory receptor family 10 subfamily J member 5)
- OR10W1 (olfactory receptor family 10 subfamily W member 1)
- OR12D3 (olfactory receptor family 12 subfamily D member 3)
- OR1A2 (olfactory receptor family 1 subfamily A member 2)
- OR1B1 (olfactory receptor family 1 subfamily B member 1)
- OR1L3 (olfactory receptor family 1 subfamily L member 3)
- OR1N2 (olfactory receptor family 1 subfamily N member 2)
- OR2B3 (olfactory receptor family 2 subfamily B member 3)
- OR2G3 (olfactory receptor family 2 subfamily G member 3)
- OR2M7 (olfactory receptor family 2 subfamily M member 7)
- OR4C5 (olfactory receptor family 4 subfamily C member 5)
- OR4D11 (olfactory receptor family 4 subfamily D member 11)
- OR4D5 (olfactory receptor family 4 subfamily D member 5)
- OR4D9 (olfactory receptor family 4 subfamily D member 9)
- OR4K14 (olfactory receptor family 4 subfamily K member 14)
- OR4K5 (olfactory receptor family 4 subfamily K member 5)
- OR51V1 (olfactory receptor family 51 subfamily V member 1)
- OR52A1 (olfactory receptor family 52 subfamily A member 1)
- OR52B2 (olfactory receptor family 52 subfamily B member 2)
- OR5AC2 (olfactory receptor family 5 subfamily AC member 2)
- OR6C65 (olfactory receptor family 6 subfamily C member 65)
- OR6C75 (olfactory receptor family 6 subfamily C member 75)
- OR6Q1 (olfactory receptor family 6 subfamily Q member 1)
- OR6Y1 (olfactory receptor family 6 subfamily Y member 1)
- OR8H2 (olfactory receptor family 8 subfamily H member 2)
- P2RY11 (purinergic receptor P2Y11)
- PAXX (PAXX non-homologous end joining factor)
- PCSK4 (proprotein convertase subtilisin/kexin type 4)
- PET100 (PET100 cytochrome c oxidase chaperone)
- PMFBP1 (polyamine modulated factor 1 binding protein 1)
- PRAMEF18 (PRAME family member 18)
- RAD9A (RAD9 checkpoint clamp component A)
- RANGRF (RAN guanine nucleotide release factor)
- ROMO1 (reactive oxygen species modulator 1)
- RPL21 (ribosomal protein L21)
- RPL39 (ribosomal protein L39)
- SDF2L1 (stromal cell derived factor 2 like 1)
- SLC25A35 (solute carrier family 25 member 35)
- SLC36A3 (solute carrier family 36 member 3)
- SMIM2 (small integral membrane protein 2)
- SMIM22 (small integral membrane protein 22)
- SMIM36 (small integral membrane protein 36)
- SPMAP1 (sperm microtubule associated protein 1)
- TAS1R1 (taste 1 receptor member 1)
- TAS2R39 (taste 2 receptor member 39)
- TECTB (tectorin beta)
- TMEM210 (transmembrane protein 210)
- TMPRSS12 (transmembrane serine protease 12)
- TRAPPC5 (trafficking protein particle complex subunit 5)
- TRIM54 (tripartite motif containing 54)
- TSKS (testis specific serine kinase substrate)
- UQCC3 (ubiquinol-cytochrome c reductase complex assembly factor 3)
- USHBP1 (USH1 protein network component harmonin binding protein 1)
- VMAC (vimentin type intermediate filament associated coiled-coil protein)
- WFDC8 (WAP four-disulfide core domain 8)
- ZCCHC13 (zinc finger CCHC-type containing 13)
- ZIM3 (zinc finger imprinted 3)
- ZNF524 (zinc finger protein 524)
- ZNF593 (zinc finger protein 593)
